developmental process involved in reproduction
Aspergillus nidulans FGSC A4, Gene Ontology annotations

A developmental process in which a progressive change in the state of some part of an organism, germline or somatic, specifically contributes to its ability to form offspring.

Identifier: GO:0003006
Parent terms: is a reproductive process; is a developmental process
Child terms with annotated genes: sex determination (4); asexual sporulation (69); ascospore wall assembly (7); ascospore-type prospore assembly (5); ascospore-type prospore membrane formation (5); sexual sporulation (46); asexual spore wall assembly (3); reproductive structure development (55); metula development (1); phialide development (4)
Aspect: biological process
Evidence codes: IEA electronic annotation

Genes annotated directly (2):
- flbD (protein flbD): involved in, IEA
- nudA (dynein heavy chain): involved in, IEA

Further genes annotated to more specific terms (138):
abaA, ace1, acnA, AN0641, ANIA_00082, ANIA_00387, ANIA_00453, ANIA_00556, ANIA_00673, ANIA_01037, ANIA_01222, ANIA_01237, ANIA_01267, ANIA_01359, ANIA_01848, ANIA_02224, ANIA_02269, ANIA_02330, ANIA_02706, ANIA_02707, ANIA_03148, ANIA_03594, ANIA_03619, ANIA_03634, ANIA_04248,
ANIA_04570, ANIA_04636, ANIA_04706, ANIA_04997, ANIA_05028, ANIA_05046, ANIA_05457, ANIA_05656, ANIA_05660, ANIA_06037, ANIA_06731, ANIA_06866, ANIA_07030, ANIA_07252, ANIA_07296, ANIA_07902, ANIA_08021, ANIA_08129, ANIA_08244, ANIA_08261, ANIA_08547, ANIA_08751, ANIA_08842, ANIA_08853, ANIA_10148,
ANIA_10456, ANIA_10635, aof2, apsA, aspA, aspB, bimG, brlA, bud32, bud4, candA-C, candA-N, cbf5, cch1, cdc42, choC, chsA, chsB, chsC, chsD, cpcB, csmA, csmB, csnA, csnB,
csnC, csnE, csnF, csnG, cyaA, dewA, dop1, esdC, fadA, fhpA, flbA, flbB, flbC, flbE, fluG, fphA, ganB, glfB, gpgA, gprD, grrA, hymA, ivoA, laeA, lreA,
MAT1, MAT2, medA, mpkB, napA, nudF, phiA, phoB, pkaA, plkA, pmt2, pmt4, ppoA, preA, pyrG, rasA, rcoA, rgsA, rodA, rsmA, samB, sar1, sfaD, srrA, sskA,
ste7, steA, stuA, sur2, tcsA, tmpA, trpB, trpE, tubB, velB, vosA, wetA, yA
